Organism: Mus musculus
Source: Enrichr library Allen Brain Atlas
Set type: genes expressed above or below the brain average in a brain structure
Resource: http://www.brain-map.org/

Up-regulated or higher (301):
A2ml1 Abcb6 Abhd14b Abl1 Acbd6 Adam17 Adrb1 Afap1l1 Agmat Akirin1 Alg6 Ammecr1l Ang Apbb3 Arf4 Arfgap3 Arhgap32 Arhgef12 Arl4d Arnt Atp6v1e2 Baiap2l2 Baz1a Bhlhe40 Bnip3l
Brsk1 Bysl C10ORF71 C12ORF57 C17ORF49 C17ORF59 C19ORF60 Ca4 Ca5a Cables1 Calhm6 Cand2 Casp7 Ccdc70 Ccdc86 Ccn1 Cd1d1 Cd34 Cdh12 Cdk19 Cdrt4 Cdt1 Cenph Chek1 Cldn9
CLEC18B Clec4f Cntn3 Coch Crnkl1 Crybb1 Crygc Csf3r Csnk2a1 Ctsg Cux2 Cyb561d1 Ahrr Cyp39a1 Cytl1 Dab2ip Dact2 Dbt Ddx19a Ddx42 Dennd5b Dis3l2 Dlg1 Dnajc13 Dnajc21
Dnase1l1 Dnase2b Drp2 Dtwd1 Dusp23 Dusp26 Dusp6 Dusp9 Eed Efhd2 Egr2 Eif2ak4 Eif2b4 Ergic1 Esrp1 Ess2 Exosc2 Fadd Fam110d Fbxo41 Ferd3l Fibin Flt3l Fos Frmd6
Fuca2 Gadl1 Gal3st1 Glb1l2 Gmip Gng12 Gpd2 Grm3 Gsc2 Gtf2h4 Hddc3 Helb Hhipl2 Hic1 Hmgcr Hoxb3 Hoxd12 Hrh1 Hs6st3 Ift27 Ikzf2 Il36a Ing2 Insm2 Ints7
Irx6 Itga4 Jsrp1 Kcnh5 KIAA1244 Kif18b Kif23 Klf5 Klk7 L3mbtl3 Lamb3 Lamc1 Larp1 Lasp1 Lat Lima1 Llgl2 Lpar2 Lpcat3 Lrrc69 Lrrc8b Macrod2 Map3k11 Mapk9 Mcm7
Mdp1 Med12 Mertk MORC2 Mrpl55 Mrps6 Mtpn Myl4 Myo1f Myo9b Naa20 Ncr1 Nectin3 Nmd3 Nptx2 Npy1r Nqo1 Nr3c1 Nr4a1 Nras Nudcd3 Or52i2 Or9q1 Osbpl10 Osbpl11
Otol1 Ovch2 Pabpn1l Pak5 Pard6b Pcdh10 Pdlim1 Per1 Per2 Phf1 Pik3r5 Pim3 Pitx2 Pla2g5 Plaur Polr3h Pou5f1 Ppid Ppp1r3b Ppp4r3b Prag1 Prg2 Prpf38a Prph Prr3
Psmg3 Ptcra Ptgs2 Ptx3 Rab11fip4 Rab4b Rars2 Rbfa Rbm15b Rbm26 Rcan1 Rcsd1 Rdh10 Rgs3 Rhbdf1 Rnf214 Rorb Rph3al Rprd2 Rptn Rsph6a Rundc3b Ryk Saa1 Safb
Samd7 Satb1 Satb2 Sbds Sbno1 Scn11a Scnn1a Sec22a Setd4 Sh3bp1 Slamf6 Slc10a7 Slc17a5 Slc25a43 Slc30a7 Slc35b3 Slmap Smyd1 Snrnp27 Snrnp35 Spag5 Spata25 Sphk2 Ssr4 Stim1
Stub1 Syn1 Tbx4 Tent2 Tesmin Tfpt Thap2 Thbs4 Thoc3 Timm17b Timm8b Tmbim4 Tmem138 Tmem86a Tmod4 Tnfrsf11a Tnfrsf19 Tnpo3 Trak2 Trim63 Trpc4ap Trpt1 Tssk2 Tut1 Tyrp1
Ube2i Ubl5 Ubtd2 Uncx Ushbp1 Uvrag Vps72 Wdr17 Wdr33 Wdsub1 Wnt9a Xkr7 Yju2 Ykt6 Yy1 Zbtb33 Zbtb45 Zc3h10 Zc3h14 Zfp281 Zfp428 Zfp560 Zfp593 Zfp598 Zfp655
ZNF648

Down-regulated or lower (300):
Gtf2a1, Iqcf5, Pnp, Tmcc3, Or4k5, Hook3, Nodal, C15ORF26, Dnm2, Tchp, Calr3, Tex261, Ier3ip1, Eif6, Cachd1, Sbno2, Pdp2, Riok2, Srprb, Rassf9, Angptl4, Lmod2, C1galt1, C20ORF141, Kctd9,
Sdc4, Pi4k2b, Rec8, CYP2C18, Pcbd1, Bnc2, Il4i1, Dhrs13, Pde3a, Mlf1, Glo1, Flt1, Amdhd2, Ly6g6d, Gpc5, Nbas, Styxl1, Gli2, Nrg4, Dlec1, Rab13, Serpinf1, Mark4, Nlrp12, Nfil3,
Tasp1, Mylk4, Higd1a, Ldlr, Paqr6, Polr2b, Slc22a12, Cd5l, Tmf1, Megf11, Rsbn1l, Plpp4, Mmp7, Pik3r4, Gk5, Cdkal1, Slc25a24, Mycbpap, Or1d2, Sfxn2, TAS2R7, Ppy, Fig4, Atp2c1, Cmtm8,
Pym1, Ptbp2, Abhd4, Pgm1, Zfp182, Dynlt2b, Hck, REG1B, Gk2, Fbxo5, Slc25a34, Enkur, Ncapg2, Napepld, Bcl2l12, Ccdc127, Ctns, Adgrg1, TAS2R60, Ms4a7, Aamp, Dnajb4, Tapbpl, Clca2, Rbm4,
Trip11, Tcea3, Zcchc4, Axin1, Ralgps2, Prdm14, Golph3l, Arrdc5, Rbm27, Pdgfrl, Hcrtr1, Isyna1, Dck, ZNF205, Gpn3, Vav1, Prss33, Tmem106c, Cmtm5, Nanp, Gstm4, Enpp4, C16ORF52, C20ORF196, Akap8,
Actr5, Rlbp1, Tektl1, Dpt, LOC101929327, Omp, Top1mt, Chd7, Nup93, Col9a1, Shroom1, Samhd1, Zfhx3, Pofut2, Fbp1, Cyp1b1, Fbxl13, Ebf3, Atp2c2, Cftr, MZT2A, Tstd2, Mettl27, Lrrc49, Nsun7,
Aqp9, Il17rc, Ufsp1, Tubb1, Copb2, Ift52, Krt13, Nrip2, Vps50, Haus1, Psmg2, Armc7, Hsd17b2, Coq7, Or52h1, Zbtb5, Ovca2, Cmklr2, Ppm1n, Mcm8, Hemgn, Top3a, Spata22, Tmem186, Hspb8,
Ube2q2, Tnfsf13b, Frrs1, Fabp5, SIGLEC8, Prdm9, Nfatc1, Bcs1l, Teddm1a, Vars1, Fzd8, Lpo, Txnrd3, Gch1, Chrna3, Mael, C3ORF20, Aldh16a1, Nsun4, Grm6, Slc36a4, Klhl24, Fbxo8, Prrg4, Ufc1,
Chaf1a, Get4, Trim68, Glyat, Zfp30, Slc33a2, Morn3, Prpsap2, Pde6h, Crat, Mtss1, Mylk, Bet1, Ddx60, Slc38a1, Eno4, Trpm5, AIM1, Pappa2, Jkamp, Aspm, Zfp263, Pld5, Ca14, Wdr55,
Mpnd, Dnhd1, Apool, Cdhr4, Fgf17, Zbtb49, Elof1, Hvcn1, Mettl21a, Ppp4c, Rbbp6, FAM90A1, Aldh1l1, Arhgap36, Fgfr1, C14ORF37, Pramel13, Krt5, Rit1, Miox, Ebp, Angel2, Reep4, Ttll12, Adat1,
Itih5, Zfand2a, Timcc, C4ORF51, Steap3, Pla2g4c, Tnfsf14, Lrig1, Spopl, Pcyt1a, Actl7b, Slc26a5, Ostc, Sgce, Sav1, Smtn, Mob3b, Eppin, KIAA0040, Bend3, Nfatc2, Exosc3, Hmga1, SERPINB1, Il27ra,
Ube2v2, Chpt1, Tcf7l1, Lrrc8c, Scpep1, ADH1C, Sigirr, Zfand2b, Slc35a3, Ctxn2, Pknox1, NAT6, Tgds, Ublcp1, Evi2b, Liph, Tifa, Polr3e, Gpr22, Mepce, Aarsd1, Cblif, Epm2aip1, Thnsl1, Lrat

Gene set: Posterolateral visual area
